# tagatose-6-phosphate kinase activity

Organism: Escherichia coli K-12
Source: Gene Ontology annotations
Aspect: molecular function
Evidence codes: IDA direct assay

Catalysis of the reaction: ATP + D-tagatose 6-phosphate = ADP + D-tagatose 1,6-bisphosphate.

Genes annotated directly (1):
- pfkB (6-phosphofructokinase 2): enables, IDA PMID:149128

Identifier: GO:0009024
Parent terms: is a kinase activity; is a phosphotransferase activity, alcohol group as acceptor
